Organism: Drosophila melanogaster
Source: Gene Ontology annotations
Aspect: molecular function
Evidence codes: IDA direct assay; IGI genetic interaction; IMP mutant phenotype

Genes annotated directly (2):
- Diap2 (Death-associated inhibitor of apoptosis 2): enables, IMP PMID:16485033
- hid (head involution defective): enables, IDA PMID:10481910; IGI with Drice PMID:16485033; IGI with Dronc PMID:16485033; IGI with Decay PMID:16485033; 2 more

Further genes annotated to more specific terms (6):
Cyt-c-d ntc Diap1 Dredd sigmar ScsbetaA

GO term: cysteine-type endopeptidase regulator activity involved in apoptotic process
Binds to and modulates the activity of a cysteine-type endopeptidase involved in the apoptotic process.
Identifier: GO:0043028
Parent terms: is a enzyme regulator activity
Child terms with annotated genes: cysteine-type endopeptidase activator activity involved in apoptotic process (4); cysteine-type endopeptidase inhibitor activity involved in apoptotic process (3)
